Organism: Homo sapiens
Source: DisGeNET, all sources
Class: Neoplastic Process

Score below 0.1, mostly text-mined (17):
CCND1, ETV6, NTRK3, ACTB, CALD1, CD34, CTNNB1, IGF2, KIT, PMCH, POU5F1, PTH, TFE3, PAX8, EIF3K, POU5F1P3, POU5F1P4

Disease: Mesoblastic Nephroma
UMLS: C0206628
